# blood coagulation, intrinsic pathway

Organism: Homo sapiens
Source: Harmonizome dataset GO Biological Process Annotations 2023
Set type: biological process
Association: gene-biological process associations from curated gene annotations
Measurement: association by literature curation

A protein activation cascade that contributes to blood coagulation and consists of the interactions among high molecular weight kininogen, prekallikrein, and factor XII that lead to the activation of clotting factor X. (Gene Ontology, GO_0007597)

Genes (8):
APOH, F12, F8, FLNA, GP1BA, GP1BB, GP5, GP9

Link: http://amigo.geneontology.org/amigo/term/GO_0007597
